# GO0000122 negative regulation of transcription from rna polymerase ii promoter

Organism: Mus musculus
Source: miEAA, miRWalk GO mature

microRNAs (122):
mmu-let-7b-5p, mmu-let-7c-5p, mmu-let-7d-5p, mmu-miR-103-3p, mmu-miR-106a-5p, mmu-miR-106b-5p, mmu-miR-107-3p, mmu-mir-10a, mmu-miR-10a-5p, mmu-miR-122-5p, mmu-miR-124-3p, mmu-miR-125a-5p, mmu-miR-125b-5p, mmu-miR-126a-3p, mmu-miR-126a-5p, mmu-miR-128-3p, mmu-miR-130a-3p, mmu-mir-132, mmu-miR-132-3p, mmu-miR-133a-3p, mmu-miR-134-5p, mmu-miR-136-5p, mmu-miR-137-3p, mmu-miR-138-5p, mmu-miR-139-5p,
mmu-miR-140-5p, mmu-miR-141-3p, mmu-miR-145a-5p, mmu-miR-146a-5p, mmu-miR-148a-3p, mmu-miR-149-5p, mmu-miR-150-5p, mmu-miR-153-3p, mmu-miR-155-5p, mmu-miR-15a-5p, mmu-miR-16-5p, mmu-miR-17-5p, mmu-miR-181a-5p, mmu-miR-181b-5p, mmu-miR-182-5p, mmu-miR-185-5p, mmu-miR-190a-5p, mmu-miR-191-5p, mmu-miR-195a-5p, mmu-miR-196a-5p, mmu-miR-199a-5p, mmu-miR-19b-3p, mmu-miR-1a-3p, mmu-miR-200a-3p, mmu-miR-200b-3p,
mmu-miR-200c-3p, mmu-miR-203-3p, mmu-miR-204-5p, mmu-miR-206-3p, mmu-miR-20a-5p, mmu-miR-20b-5p, mmu-miR-210-3p, mmu-miR-214-3p, mmu-miR-216a-5p, mmu-miR-219a-5p, mmu-miR-21a-5p, mmu-miR-223-3p, mmu-miR-23a-3p, mmu-miR-23b-3p, mmu-miR-24-3p, mmu-miR-25-3p, mmu-miR-26a-5p, mmu-miR-26b-5p, mmu-miR-27a-3p, mmu-miR-27b-3p, mmu-miR-2861, mmu-miR-290a-3p, mmu-miR-291a-3p, mmu-miR-292a-3p, mmu-miR-293-3p,
mmu-miR-294-3p, mmu-miR-295-3p, mmu-miR-296-5p, mmu-miR-297a-5p, mmu-miR-298-5p, mmu-miR-29a-3p, mmu-miR-29b-3p, mmu-miR-29c-3p, mmu-miR-301b-3p, mmu-miR-30a-5p, mmu-miR-30b-5p, mmu-miR-30c-5p, mmu-miR-30d-5p, mmu-miR-30e-5p, mmu-miR-324-3p, mmu-miR-324-5p, mmu-miR-326-3p, mmu-miR-33-5p, mmu-miR-335-5p, mmu-miR-339-5p, mmu-miR-340-5p, mmu-miR-346-5p, mmu-miR-34a-5p, mmu-miR-34b-5p, mmu-miR-351-5p,
mmu-miR-362-5p, mmu-miR-363-3p, mmu-miR-375-3p, mmu-miR-3960, mmu-miR-425-5p, mmu-miR-429-3p, mmu-miR-449a-5p, mmu-miR-451a, mmu-miR-466h-5p, mmu-miR-470-5p, mmu-miR-471-5p, mmu-mir-483, mmu-miR-486a-5p, mmu-miR-503-5p, mmu-miR-541-5p, mmu-miR-709, mmu-miR-7578, mmu-miR-758-3p, mmu-miR-7b-5p, mmu-miR-9-5p, mmu-miR-92a-3p, mmu-miR-93-5p
